# axis elongation

Organism: Homo sapiens
Source: Gene Ontology annotations
Aspect: biological process
Evidence codes: IEA electronic annotation; ISS sequence or structural similarity

The developmental growth that results in the elongation of a line that defines polarity or symmetry in an anatomical structure.

Genes annotated directly (2):
- NKD1 (NKD inhibitor of Wnt signaling pathway 1): involved in, ISS; IEA
- PRICKLE1 (prickle planar cell polarity protein 1): involved in, IEA

Further genes annotated to more specific terms (5):
BMP4, FGF10, SOX9, FGFR2, FGF1

Identifier: GO:0003401
Parent terms: is a developmental growth involved in morphogenesis
Child terms with annotated genes: bud dilation involved in lung branching (1); branch elongation of an epithelium (4)
